# egg coat

Organism: Bos taurus
Source: Gene Ontology annotations
Aspect: cellular component
Evidence codes: IBA biological aspect of ancestor; IEA electronic annotation; ISS sequence or structural similarity

A specialized extracellular matrix that surrounds the plasma membrane of the ovum of animals. The egg coat provides structural support and can play an essential role in oogenesis, fertilization and early development.

Genes annotated directly (3):
- ZP3 (zona pellucida glycoprotein 3): located in, IEA; ISS | is active in, IBA
- ZP2 (zona pellucida glycoprotein 2): located in, IEA; ISS | is active in, IBA
- ZP4 (zona pellucida glycoprotein 4): is active in, IBA | located in, ISS; IEA

Identifier: GO:0035805
Parent terms: is a specialized extracellular matrix
